Organism: Danio rerio
Source: FishEnrichr library GO Biological Process GeneRIF
Set type: genes linked to the term through PubMed papers that mention both

Genes (9):
clint1a, hsp70.3, hsp90aa1.1, kdrl, mapk8b, mapk8ip3, pllp, synj1, vps18

Set: endosome to lysosome transport (GO:0008333)
